GO term: (R)-carnitine transport
Species: Saccharomyces cerevisiae S288C
Database: Gene Ontology annotations
Description: The directed movement of a (R)-carnitine into, out of or within a cell, or between cells, by means of some agent such as a transporter or pore.
Identifier: GO:1900749
Synonyms: (3R)-3-hydroxy-4-(trimethylammonio)butanoate transport; L-Carnitine transport
Parent terms: is a carnitine transport
Child terms with annotated genes: (R)-carnitine transmembrane transport (1)
Aspect: biological process
Evidence codes: IMP mutant phenotype

Genes annotated directly (1):
- HNM1 (Hnm1p): involved in, IMP PMID:23755272
